# exocytic vesicle

Organism: Mus musculus
Source: miEAA, miRPathDB GO Cellular component mature

microRNAs (1):
- mmu-miR-3964
